Organism: Caenorhabditis elegans
Source: WormEnrichr library GO Biological Process 2018
Set type: genes annotated to a Gene Ontology biological process

Genes (14):
- T05E7.1 (BAAT_C domain-containing protein)
- daf-22 (Non-specific lipid-transfer protein-like 2)
- K05B2.4 (Acyl-coenzyme A thioesterase 1-like)
- C31H5.6 (BAAT/Acyl-CoA thioester hydrolase C-terminal domain-containing protein;BAAT/acyl-CoA thioester hydrolase protein)
- C17C3.3 (Acyl-coenzyme A thioesterase 8)
- dbt-1 (Lipoamide acyltransferase component of branched-chain alpha-keto acid dehydrogenase complex, mitochondrial)
- dhs-28 (Ketoreductase domain-containing protein)
- Y87G2A.2 (Acyl-coenzyme A thioesterase 8)
- C37H5.13 (Acetyltransferase;Acyl-coenzyme A thioesterase 8;RRM_2 domain-containing protein)
- mocs-1 (Molybdenum cofactor sulfurase)
- C17C3.1 (Acyl-coenzyme A thioesterase 8)
- W03D8.8 (BAAT/acyl-CoA thioester hydrolase protein)
- D2021.4 (Acyl-CoA thioesterase-like C-terminal domain-containing protein;HotDog ACOT-type domain-containing protein)
- F25E2.3 (Acyl-CoA thioesterase II)

Set: coenzyme metabolic process (GO:0006732)
